Structure: scutellum
Species: Drosophila melanogaster
Database: Alliance of Genome Resources curated wild-type expression
Description: A small shield-like plate at the posterior of the mesothoracic tergum. Its posterior boundary is the scutoscutellar suture (FBbt:00004602).
Identifier: FBbt:00004587
Parent terms: is a sclerite; part of mesonotum
Child terms with annotated genes: scutellar bristle (2)

Genes expressed here (5):
- sd (scalloped): (third instar larval stage, in situ reporter); (larval stage, transcript expression) PMID:1547938; 1 more
- waw (waclaw): (adult stage, in situ reporter) PMID:10781948
- mspo (M-spondin): (adult stage, in situ reporter) PMID:10781948
- klu (klumpfuss): (third instar larval stage, in situ reporter) PMID:9272953; (third instar larval stage, RNA in situ) PMID:9272953
- hth (homothorax): (adult stage, in situ reporter) PMID:15634705

Further genes annotated to more specific terms (2):
- Dscam1 (Down syndrome cell adhesion molecule 1)
- Fmr1 (Fragile X messenger ribonucleoprotein 1)
